TG(20:1(11Z)/20:0/20:4(8Z,11Z,14Z,17Z))
Homo sapiens, Harmonizome dataset HMDB Metabolites of Enzymes

Link: http://www.hmdb.ca/metabolites/HMDB50390
Set type: metabolite
Association: protein-metabolite associations by manual literature curation
Measurement: association by literature curation

Genes (34):
MOGAT1 LIPG APOC3 PNPLA4 CD36 LPL CES1 LIPA DGAT2 CPT1A LIPC CPT2 APOA5 P4HB DGAT1 PLB1 SLC27A1 CEL MGLL LIPF LIPE APOA4 APOB PNLIPRP2 MOGAT3
APOA1 PNLIPRP1 CPT1B APOE MTTP PNPLA3 CETP PNLIP MOGAT2
